Gene list: 500 top downregulated genes for SARS-CoV-2 infection vs. mock from GSE161881
Species: Homo sapiens
Database: Enrichr library COVID-19 Related Gene Sets 2021
Study: GSE161881
Set type: gene sets from coronavirus studies: infection signatures, host interactors and screen hits
Resource: https://maayanlab.cloud/covid19/

Genes (498):
TST, NDUFA6, DYNC1I2, POLA1, FAM107B, ACTR2, TIMP1, MAPRE1, NUTF2, TMED10, CCNB2, IFNAR1, SERF2, LGMN, CALM2, EEF1A1, SRI, MRPL27, LGALS3, ACTL6A, BUB3, MYH10, HIBADH, CSDE1, S100A1,
TES, RAB8A, LGALS3BP, CMAS, FMC1, SLC39A1, MRPL50, FANCD2, PRKACA, MRPL42, AIF1L, TSPAN6, GPC4, ATP6AP2, TIMP2, SND1, AP2M1, TMT1B, CDCA3, RRM1, SERPINI1, CHMP5, PIGN, RPS4X, SPTSSB,
UQCRC1, NUCB1, MPDU1, RAB11A, SEPTIN2, PSMB3, PFN1, COL5A2, SPTSSA, SSBP1, CCNB1, MGST3, PDZK1, CLDN2, RAB18, SHCBP1, ATP1B3, MRPL15, TUBA1A, HNRNPM, COX4I1, TAFA4, EAPP, CAPZA1, HMGCL,
HNRNPU, MKKS, SPAG5, CPE, GET3, SPARC, MRPL58, BCAP31, COPA, USB1, CETN2, LAPTM4A, MICOS13, MRPL48, ENY2, ETFB, PRDX5, SRSF3, SHMT1, RPA2, OCIAD2, SCPEP1, EXOSC5, COMMD4, SCCPDH,
NHP2, SPATS2L, PSMD10, UGDH, PTER, RUVBL1, CTSF, COPS5, BCCIP, SRP54, PGRMC1, PDHB, GRN, EXOSC8, MCM6, PSMD14, DUT, ATP6V1A, IGFBP6, PLK1, G3BP2, DAD1, HIRIP3, SPP1, PPT1,
CTSL, ITPA, SRP14, MFAP1, KRT10, ATP5MC1, PSME2, TPI1, MYH9, PRKDC, CNBP, NARS1, POLE4, ATP6AP1, AKR1C3, ATP5F1E, RBM47, CDC26, HSPB1, CHCHD7, TM7SF2, COX5B, BTF3, ORMDL2, THOC6,
GPX1, DSTN, PSEN1, SCP2, ANXA1, ARL6IP5, BST1, CPA4, SLC7A5, COMMD10, SLC7A11, PSMA4, TFPT, HSP90AB1, GARS1, ENSA, TPM1, OST4, ERP44, RHBDD1, VPS29, PRC1, YIPF5, CYB5B, CDC25C,
ZMAT2, ATP6V0E1, MRPS35, MMUT, PSMA7, GSS, RBKS, POGLUT2, API5, PSMB5, PIGS, TAPBPL, CTNNB1, ARHGAP1, ZMPSTE24, NDUFB5, ZWINT, MAGT1, STMN1, NDUFS4, NUCKS1, AIFM1, PMVK, CDK2, ZNF385B,
BEX1, RBL2, CD44, CALCOCO1, MTFR1, QSOX1, STOM, LARS1, TSLIG1, RBM8A, SCIN, ASNS, NIPAL3, PCNA, YWHAQ, ENPP5, ATP5PB, CLIC4, GBA1, GLA, KPNA2, RPN2, COXFA4, EPHX1, TMED2,
CALM1, PDIA3, TMEM109, GPNMB, TMED9, DARS2, TCEAL8, LAS1L, ACAA2, TPX2, DYNC1LI2, PSMC3, PREPL, SSR2, IDH3B, CAPZB, CAPG, PTPRF, ARPC5, DDX1, PGD, PLS3, SARNP, CDK5RAP3, MMACHC,
PRKCSH, MDH1, HSPD1, AP1S1, SLC1A4, DAZAP2, VIM, MRPS14, DLD, MMP1, EPCAM, ECHS1, GINS1, IK, MRPL11, WDR19, AIDA, BECN1, MIPEP, SDC2, MRPL13, GALK2, CHMP4A, TSPAN3, RNPEP,
RPS19, DDB1, ATP6V1C1, BUB1, ETFA, COX8A, TMBIM6, MIS18A, SKP1, DCXR, BEX3, NAA20, NDUFS2, LSM7, PHGDH, EDARADD, EIF1, MYL12A, ACAD9, ENO1, PSMB2, EID1, NOLC1, HNRNPA1, PPP1CA,
SLC2A2, TUBA1B, AGTRAP, CALR, MRPL28, MCFD2, MAGED2, CD63, NCAPG2, ANP32E, RBM3, LRPAP1, HNRNPH2, PSMA5, COPE, PDIA6, MRPL46, ITM2C, USP5, AOX1, EPRS1, MPV17, PTTG1IP, CST3, DYNLL1,
APLP2, PSMB6, PSMB1, PSMB7, GPT2, RTL8C, HSPA8, ALCAM, OS9, TSEN15, CAT, UQCRQ, PARL, IGFBP3, G6PD, DSG2, IVD, ATP6V1E1, NDUFA5, OAZ1, DDX18, ALDH3A2, SHMT2, G3BP1, DPP3,
ACADM, CTNNA1, PIN1, PMPCB, AKR1A1, PARP1, NDUFA13, PCMT1, CDC20, CD81, HMGB2, PAIP2, ZDHHC6, OAT, POLR2B, PCYOX1, CRLS1, TPP1, ARL6IP6, BCKDHB, TOP2A, DHFR, NDRG1, TRAPPC6A, FSTL5,
IPO8, PRMT2, DECR1, POLR2G, BCAS2, ERH, VDAC3, ANP32A, MORF4L2, DMAC1, PGRMC2, COMMD9, EWSR1, TECR, ARPC2, SYF2, ATP1A1, SNRPF, UGP2, CDH17, LGALS1, IARS2, MELK, NDUFB6, CD9,
CIRBP, CLDND1, MNMIP1, WARS1, POLR3H, PSPH, LAMTOR5, DPCD, DCDC2, ANAPC13, CETN3, TNFAIP6, DTYMK, MCM2, TTC1, SCARB2, SERPINH1, TMEM59, XRCC5, CRYZ, CTSA, ACADSB, CRIP2, MIF, CALU,
COPS6, MYL12B, PDZD11, CIDEC, NPC2, GSTP1, GHITM, POLR2L, UBL5, NOP10, CD46, BANF1, SLIRP, BDH2, EPB41L2, NME1, RAD21L1, TK1, PSMD1, CIB1, ARL2, MSN, SPCS2, POLD2, NDUFA9,
NUP37, CNN3, NDUFB3, NDUFA8, ALDH1A1, MDH2, CDH16, PSAP, MMP10, JPT2, SUPT16H, KIFBP, BNIP3L, POLR2F, ROMO1, ATP5F1A, UQCR10, ERCC6L, AHCY, CAP1, GANAB, TMEM168, POLR2K, EPHA7, MCM3,
ACO2, GTF3C6, PBK, VTA1, RSU1, RBBP7, ZNHIT1, CREG1, CISD2, PSMC2, MAGOH, FANCI, CYBA, PDCD4, PRDX3, STIP1, NCF2, MARS1, KIF20A, MRPS9, UROD, CHRDL1, PRPF31
